Organism: Homo sapiens
Source: Harmonizome dataset GO Biological Process Annotations
Set type: biological process
Association: gene-biological process associations from curated gene annotations
Measurement: association by literature curation

Genes (11):
AADAT ACMSD AFMID HAAO IDO1 IDO2 KMO KYAT1 KYAT3 KYNU TDO2

Gene set: tryptophan catabolic process
The chemical reactions and pathways resulting in the breakdown of tryptophan, the chiral amino acid 2-amino-3-(1H-indol-3-yl)propanoic acid. (Gene Ontology, GO_0006569)
Link: http://amigo.geneontology.org/amigo/term/GO:0006569
